Organism: Schizosaccharomyces pombe
Source: PomBase single-locus phenotype annotations

Genes whose perturbation gives this phenotype (1):
- aph1 (bis(5'-nucleosidyl)-tetraphosphatase): aph1-PR1319::ura4 (disruption, Not assayed or wild type, Enzyme assay data) PMID:10970777

Phenotype: increased cellular P(1),P(4)-bis(5'-adenosyl) tetraphosphate level
A cell phenotype observed in the vegetative growth phase of the life cycle in which the amount of P(1),P(4)-bis(5'-adenosyl) tetraphosphate (Ap4A) measured in a cell is higher than normal.
Identifier: FYPO:0006577
Synonyms: increased cellular Ap4A level; increased cellular P(1),P(4)-bis(5'-adenosyl) tetraphosphate level during vegetative growth
Parent terms: is a increased level of substance in cell during vegetative growth
